# DNA polymerase activity (GO:0034061)

Organism: Drosophila melanogaster
Source: FlyEnrichr library GO Molecular Function 2018
Set type: genes annotated to a Gene Ontology molecular function

Genes (16):
- PolA1 (DNA polymerase alpha subunit 1)
- PolA2 (DNA polymerase alpha subunit 2)
- PolD1 (DNA polymerase delta subunit 1)
- PolD2 (DNA polymerase delta subunit 2)
- PolE1 (DNA polymerase epsilon subunit 1)
- PolE2 (DNA polymerase epsilon subunit 2)
- PolG1 (DNA polymerase gamma subunit 1)
- PolG2 (DNA polymerase gamma subunit 2)
- PolH (DNA polymerase eta)
- PolI (DNA polymerase iota)
- PolQ (DNA polymerase theta)
- PolZ1 (DNA polymerase zeta subunit 1)
- Prim1 (DNA primase subunit 1)
- Prim2 (DNA primase subunit 2)
- Trf4-1 (Topoisomerase related function 4-1)
- Trf4-2 (Topoisomerase related function 4-2)
